Organism: Homo sapiens
Source: Enrichr library Rummagene signatures
Set type: gene sets mined from supplementary tables of open-access papers
Resource: https://rummagene.com/

Labelled down (139):
- CTSD (cathepsin D)
- GGA2 (golgi associated, gamma adaptin ear containing, ARF binding protein 2)
- PECAM1 (platelet and endothelial cell adhesion molecule 1)
- ABCB6 (ATP binding cassette subfamily B member 6 (LAN blood group))
- KIAA0513 (KIAA0513)
- FADS2 (fatty acid desaturase 2)
- S100A6 (S100 calcium binding protein A6)
- PLD3 (phospholipase D family member 3)
- LGMN (legumain)
- PLTP (phospholipid transfer protein)
- AHNAK (AHNAK nucleoprotein)
- SORBS3 (sorbin and SH3 domain containing 3)
- EEF2K (eukaryotic elongation factor 2 kinase)
- PLXND1 (plexin D1)
- PLA2G15 (phospholipase A2 group XV)
- HFE (homeostatic iron regulator)
- GRK3 (G protein-coupled receptor kinase 3)
- CAPG (capping actin protein, gelsolin like)
- TOR3A (torsin family 3 member A)
- NCF1B (neutrophil cytosolic factor 1B (pseudogene))
- SLCO2B1 (solute carrier organic anion transporter family member 2B1)
- CD109 (CD109 molecule)
- EPB41 (erythrocyte membrane protein band 4.1)
- CD99 (CD99 molecule (Xg blood group))
- COLEC12 (collectin subfamily member 12)
- APOE (apolipoprotein E)
- SORT1 (sortilin 1)
- ACP5 (acid phosphatase 5, tartrate resistant)
- LILRA6 (leukocyte immunoglobulin like receptor A6)
- HSD17B14 (hydroxysteroid 17-beta dehydrogenase 14)
- ITGB5 (integrin subunit beta 5)
- HAVCR2 (hepatitis A virus cellular receptor 2)
- PLXNA1 (plexin A1)
- RASA4 (RAS p21 protein activator 4)
- IRF5 (interferon regulatory factor 5)
- NCF1 (neutrophil cytosolic factor 1)
- CD59 (CD59 molecule (CD59 blood group))
- SCPEP1 (serine carboxypeptidase 1)
- ITGAL (integrin subunit alpha L)
- NPC2 (NPC intracellular cholesterol transporter 2)
- LRP1 (LDL receptor related protein 1)
- LIPA (lipase A, lysosomal acid type)
- PLBD2 (phospholipase B domain containing 2)
- MVK (mevalonate kinase)
- SLC36A1 (solute carrier family 36 member 1)
- ADI1 (acireductone dioxygenase 1)
- GRN (granulin precursor)
- LYZ (lysozyme)
- FOLR3 (folate receptor gamma)
- MGLL (monoglyceride lipase)
- SLC1A3 (solute carrier family 1 member 3)
- MAN2B1 (mannosidase alpha class 2B member 1)
- AOAH (acyloxyacyl hydrolase)
- ZFP36L2 (ZFP36 like 2 zinc finger CCCH-type)
- CD9 (CD9 molecule)
- MINK1 (misshapen like kinase 1)
- HLA-DMA (major histocompatibility complex, class II, DM alpha)
- LY96 (lymphocyte antigen 96)
- MANBA (mannosidase beta)
- IRF8 (interferon regulatory factor 8)
- FCGR3B (Fc gamma receptor IIIb)
- CCDC28A (coiled-coil domain containing 28A)
- TMEM176B (transmembrane protein 176B)
- RNF130 (ring finger protein 130)
- FLI1 (Fli-1 proto-oncogene, ETS transcription factor)
- PLXNB2 (plexin B2)
- ITPR1 (inositol 1,4,5-trisphosphate receptor type 1)
- LILRB2 (leukocyte immunoglobulin like receptor B2)
- LILRA1 (leukocyte immunoglobulin like receptor A1)
- CD68 (CD68 molecule)
- TMEM50B (transmembrane protein 50B)
- CYP27A1 (cytochrome P450 family 27 subfamily A member 1)
- MRC1 (mannose receptor C-type 1)
- LILRA4 (leukocyte immunoglobulin like receptor A4)
- TRAPPC6A (trafficking protein particle complex subunit 6A)
- MSR1 (macrophage scavenger receptor 1)
- GASK1B (golgi associated kinase 1B)
- FADS1 (fatty acid desaturase 1)
- NCF1C (neutrophil cytosolic factor 1C (pseudogene))
- MPEG1 (macrophage expressed 1)
- MPP1 (MAGUK p55 scaffold protein 1)
- SMAD2 (SMAD family member 2)
- NAGK (N-acetylglucosamine kinase)
- ZNF385A (zinc finger protein 385A)
- RAB42 (RAB42, member RAS oncogene family)
- CCR1 (C-C motif chemokine receptor 1)
- JAK2 (Janus kinase 2)
- MILR1 (mast cell immunoglobulin like receptor 1)
- ST6GAL1 (ST6 beta-galactoside alpha-2,6-sialyltransferase 1)
- SLAMF6 (SLAM family member 6)
- CD4 (CD4 molecule)
- CD84 (CD84 molecule)
- RPS6KA5 (ribosomal protein S6 kinase A5)
- CD209 (CD209 molecule)
- TMEM51 (transmembrane protein 51)
- COQ8A (coenzyme Q8A)
- ITM2B (integral membrane protein 2B)
- CTSZ (cathepsin Z)
- IRF2BP2 (interferon regulatory factor 2 binding protein 2)
- CD46 (CD46 molecule)
- LY75 (lymphocyte antigen 75)
- SLAMF8 (SLAM family member 8)
- ALDH2 (aldehyde dehydrogenase 2 family member)
- FOLR2 (folate receptor beta)
- RASA4B (RAS p21 protein activator 4B)
- SLC15A3 (solute carrier family 15 member 3)
- COXFA4 (cytochrome c oxidase associated subunit FA4)
- TGOLN2 (trans-golgi network protein 2)
- RGL1 (ral guanine nucleotide dissociation stimulator like 1)
- ITGAM (integrin subunit alpha M)
- LILRA3 (leukocyte immunoglobulin like receptor A3)
- TGFBI (transforming growth factor beta induced)
- LILRA2 (leukocyte immunoglobulin like receptor A2)
- CTSK (cathepsin K)
- S100A4 (S100 calcium binding protein A4)
- SLC37A2 (solute carrier family 37 member 2)
- CSF2RA (colony stimulating factor 2 receptor subunit alpha)
- LILRB1 (leukocyte immunoglobulin like receptor B1)
- NUDT1 (nudix hydrolase 1)
- ICOSLG (inducible T cell costimulator ligand)
- LY75-CD302 (LY75-CD302 readthrough)
- ITGB2 (integrin subunit beta 2)
- SERPING1 (serpin family G member 1)
- IGSF6 (immunoglobulin superfamily member 6)
- VSIR (V-set immunoregulatory receptor)
- CTSA (cathepsin A)
- VSIG4 (V-set and immunoglobulin domain containing 4)
- CD302 (CD302 molecule)
- FCGR3A (Fc gamma receptor IIIa)
- GM2A (ganglioside GM2 activator)
- BLNK (B cell linker)
- EVI2B (ecotropic viral integration site 2B)
- IRAK4 (interleukin 1 receptor associated kinase 4)
- FUCA1 (alpha-L-fucosidase 1)
- A2M (alpha-2-macroglobulin)
- C2 (complement C2)
- CD36 (CD36 molecule (CD36 blood group))
- LILRB5 (leukocyte immunoglobulin like receptor B5)
- CRYBG1 (crystallin beta-gamma domain containing 1)

Gene list: PMC9732417-mmc3.xlsx-DOWN FC 0 5-Gene Names Primary X
Study: PMC9732417
